ABplaappap
Caenorhabditis elegans, Alliance of Genome Resources curated wild-type expression

Embryonic cell of pedigree ABplaappap, precursor of hyp6 syncytium.

Identifier: WBbt:0006243
Parent terms: is a embryonic cell

Genes expressed here (3):
- egl-18 (Putative transcription factor egl-18): (Nematoda Life Stage, in situ reporter) PMID:11532911
- elt-6 (Transcription factor elt-6): (Nematoda Life Stage, in situ reporter) PMID:11532911
- ten-1 (EGF-like domain-containing protein;Teneurin-1;Tox-GHH domain-containing protein): (Nematoda Life Stage, in situ reporter) PMID:15936327
